Gene set: GOBP_CELLULAR_RESPONSE_TO_CORTICOTROPIN_RELEASING_HORMONE_STIMULUS
Species: Homo sapiens
Database: MSigDB 2026.2.Hs, GO biological process
Description: cellular response to corticotropin-releasing hormone stimulus
Exact source: GO:0071376

Members (5):
CRHR1, CRHR2, NR4A1, NR4A2, NR4A3
